# synapse organization

Organism: Homo sapiens
Source: miEAA, miRPathDB GO Biological process mature

microRNAs (12):
hsa-miR-128-1-5p, hsa-miR-6825-5p, hsa-miR-448, hsa-miR-200a-3p, hsa-miR-19a-3p, hsa-miR-199a-5p, hsa-miR-153-3p, hsa-miR-3659, hsa-miR-200c-3p, hsa-miR-451a, hsa-miR-185-5p, hsa-miR-223-3p
